# PMC8767007-Table 1.XLSX-DOWN CKD-GSE62792

Organism: Homo sapiens
Source: Enrichr library Rummagene signatures
Set type: gene sets mined from supplementary tables of open-access papers
Resource: https://rummagene.com/

Labelled down (251):
ACP1 ACTG1 ACTRT1 AFMID AHSP ALAS2 ALDOA AMY1A AMY1B AMY1C AMY2A AMY2B AP2S1 ARHGAP11A B4GALT3 BABAM1 BCL2L1 BCR BDKRB1 BDNF BEX3 BLVRB BOLA2 BOLA2B BSG
C1QBP CAPN1 CARD14 CARHSP1 CARM1 CASTOR1 CCNT2 CCR7 CD27 CD37 CD7 CD79A CD79B CDC34 CENPV CFHR1 CFHR2 CMTM3 COX6B1 CTSD CXCR5 CXXC5 DENND6B DNA2 DPM2
DPYSL5 DSCAM DYNLRB1 E2F1 E2F2 ELOF1 EPB42 FAXDC2 FCGR3A FCGR3B FCRL2 FCRLA FGF23 FIS1 FLCN FZD7 GDF1 GLUL GMPPB GMPR GPA33 GPX1 GRINA GSDMA GTF2IRD2
GTF2IRD2B GUCD1 GYPA GYPB GYPE H2BC13 H4C1 H4C11 H4C12 H4C13 H4C14 H4C15 H4C16 H4C2 H4C3 H4C4 H4C5 H4C6 H4C8 H4C9 HAGH HBE1 HBZ HCAR2 HCAR3
HIPK2 HLA-DRB1 HLA-DRB3 HLA-DRB4 HLA-DRB5 HMBS HMGA1 HOXD3 HPS1 HSPB1 IFI27 IFI27L1 IFI27L2 INPP5F IRF3 IRX1 ITLN1 ITLN2 KCNJ10 KLF1 KRABD3 KRT1 LGALS3 LGMN LHPP
LSP1 LYL1 LYZ MAF1 MAGEL2 MAP2K3 MAP4K4 MAP7D1 MAX MED25 MEGF10 MIMS2 MOSPD3 MUC6 MYL4 NDUFA3 NDUFB9 NINJ2 NME1-NME2 NME2 NME2P1 NME4 NOL10 NOSIP NOXO1
NTAN1 OR2W3 OR5K4 OSBP2 OSTC PIK3R2 PITHD1 PKNOX1 PLEK2 PMEPA1 POLR2J POLR2J2 POLR2J3 PPID PPP1R14A PRIM2 PRR5 PTGDS PTK6 PTMA PTPRCAP RAB3IL1 RAD23A RAP1GAP RBM38
RBM41 ROPN1 ROPN1B RPL13 RPL14 RPL23 RPL31 RPL35A RPL37A RPL37AP8 RPL39 RPL9 RPLP0 RPLP0P6 RPLP1 RPS15A RPS18 RPS27A RPS28 RPS5 RTEL1 RTF1 RUNDC3A SACK1F SELENBP1
SELENOK SEMA6B SENP7 SERF2 SH2D5 SHOC1 SLC4A1 SLC6A9 SMIM24 SNRNP48 SOX12 SPIB SPRYD3 SRRD SSBP3 SSR2 ST6GALNAC4 STOM STOML2 SUMO2 TBC1D10B TESC TGM2 TLE5 TMEM236
TMEM86B TNRC6C TP53BP2 TPGS2 TPM3 TRAPPC5 TRIM10 TSC22D1 UBB UBE2F UBE2H UBE2O UBL7 UQCRH UQCRHL VCF1 VPREB3 VTI1B WDR45 WDR89 YY1 ZNF266 ZNF428 ZNF561 ZNF562
ZNF880

Study: PMC8767007, GSE62792
